Organism: Caenorhabditis elegans
Source: WormEnrichr library GO Biological Process 2018
Set type: genes annotated to a Gene Ontology biological process

Genes (22):
- bbs-8 (Tetratricopeptide repeat protein 8)
- casy-1 (Calsyntenin C-terminal domain-containing protein;Secreted calsyntenin-1)
- daf-11 (Receptor-type guanylate cyclase daf-11;guanylate cyclase)
- daf-22 (Non-specific lipid-transfer protein-like 2)
- dcr-1 (Death-promoting deoxyribonuclease)
- egl-4 (cGMP-dependent protein kinase;cGMP-dependent protein kinase egl-4)
- elpc-1 (Elongator complex protein 1)
- elpc-3 (Elongator complex protein 3)
- fbf-1 (Fem-3 mRNA-binding factor 1)
- gpa-2 (Guanine nucleotide-binding protein alpha-2 subunit)
- hpl-2 (Chromobox protein homolog hpl-2)
- ins-6 (putative insulin-like peptide beta-type 5)
- ins-7 (Insulin-like peptide 7;putative insulin-like peptide beta-type 4)
- mut-7 (Exonuclease mut-7)
- nep-2 (Neprilysin-2)
- nrde-3 (Nuclear RNAi defective-3 protein)
- odr-1 (guanylate cyclase)
- olrn-1 (G_PROTEIN_RECEP_F1_2 domain-containing protein)
- osm-9 (Ion transport domain-containing protein)
- sra-11 (Serpentine receptor class alpha-11)
- tax-6 (Serine/threonine-protein phosphatase 2B catalytic subunit)
- ttx-3 (LIM/homeobox protein ttx-3)

Set: olfactory learning (GO:0008355)
